GO term: gamma-aminobutyric acid secretion
Species: Mus musculus
Database: Gene Ontology annotations
Description: The regulated release of gamma-aminobutyric acid by a cell or a tissue. The gamma-aminobutyric acid is the principal inhibitory neurotransmitter in the brain but is also found in several extraneural tissues.
Identifier: GO:0014051
Synonyms: GABA secretion
Parent terms: is a gamma-aminobutyric acid transport; is a acid secretion
Child terms with annotated genes: gamma-aminobutyric acid secretion, neurotransmission (5)
Aspect: biological process
Evidence codes: IMP mutant phenotype

Genes annotated directly (5):
- Apba1 (amyloid beta precursor protein binding family A member 1): acts upstream of or within, IMP (occurs in pyramidal neuron) PMID:17167098
- Cacna1a (calcium channel, voltage-dependent, P/Q type, alpha 1A subunit): acts upstream of or within, IMP (occurs in CNS neuron (sensu Vertebrata); occurs in cerebral cortex) PMID:10670432
- Cacnb4 (calcium channel, voltage-dependent, beta 4 subunit): acts upstream of or within, IMP (occurs in thalamus) PMID:7595494; IMP (occurs in neocortex) PMID:7595494
- Slc32a1 (solute carrier family 32 (GABA vesicular transporter), member 1): acts upstream of or within, IMP (part of angiogenesis; part of neuron migration; part of telencephalon development; part of establishment of blood-brain barrier) PMID:29086765
- Trpc4 (transient receptor potential cation channel, subfamily C, member 4): acts upstream of or within, IMP PMID:14668438

Further genes annotated to more specific terms (5):
- Crh (corticotropin releasing hormone)
- Pak1 (p21 (RAC1) activated kinase 1)
- Pnoc (prepronociceptin)
- Best1 (bestrophin 1)
- Nf1 (neurofibromin 1)
